Organism: Homo sapiens
Source: Enrichr library PFOCR Pathways 2023
Set type: genes read from a pathway figure of a published paper
Resource: https://pfocr.wikipathways.org/

Genes (14):
NR1I3, UROS, YWHAG, AHSP, NCAPG, AR, GATA2, DERA, RHAG, GLS, LMNA, CA1, EPRS1, TMPO

Gene list: PMC7322959 F3
Study: PMC7322959
